Organism: Caenorhabditis elegans
Source: Gene Ontology annotations
Aspect: molecular function
Evidence codes: IC inferred by curator

Genes annotated directly (1):
- vha-14 (V-type proton ATPase subunit D): contributes to, IC

GO term: P-type proton-exporting transporter activity
Enables the transfer of protons from one side of a membrane to the other according to the reaction: ATP + H2O + H+(in) = ADP + phosphate + H+(out). These transporters use a phosphorylative mechanism, which have a phosphorylated intermediate state during the ion transport cycle.
Identifier: GO:0008553
Synonyms: hydrogen exporting ATPase activity, phosphorylative mechanism; proton-transporting ATPase activity
Parent terms: is a proton transmembrane transporter activity; is a P-type ion transporter activity; is a ATPase-coupled monoatomic cation transmembrane transporter activity
